Set: abnormality of the clitoris
Species: Homo sapiens
Database: Harmonizome dataset HPO Gene-Disease Associations
Description: An abnormality of the clitoris. (Human Phenotype Ontology, HP_0000056)
Link: http://compbio.charite.de/hpoweb/showterm?id=HP:0000056
Set type: phenotype
Association: gene-phenotype associations by mapping disease genes to disease phenotypes
Measurement: association by data aggregation

Genes (32):
ATIC, AGPAT2, FREM2, CYP11B1, ABCD3, BSCL2, ORC6, ROR2, HBB, ORC4, SNRPN, TALDO1, FGFR2, HCCS, POR, PEX5, ESCO2, PORCN, CD96, PEX1, ORC1, WNT5A, ATR, FRAS1, KAT6B,
INSR, GRIP1, NDN, UBR1, MAP3K1, B3GLCT, POC1A
